Transcription factor: KLF3 (KLF transcription factor 3)
Species: Homo sapiens
Database: ChEA3 tissue library, hematopoietic
Content: genes co-expressed with the factor in samples of this tissue

Co-expressed genes (300):
SLC2A1 EPB42 SLC4A1 TNS1 YPEL4 DMTN FHDC1 RANBP10 EPB41 TRAK2 HEMGN PHOSPHO1 GYPC CPEB4 GYPA PAQR9 SLC25A37 EIF2AK1 JAZF1 NATD1 TLCD4 PLEK2 SLC6A9 ALAS2 ACHE
OSBP2 SPTB SLC25A39 FECH KLHDC8A ANK1 TRIM10 WNK1 STRADB TMEM63B SPTA1 MIMS2 TMCC2 HBM RAB3IL1 ABCB10 KLF1 NUDT4B NUDT4P2 PIGQ SLC30A1 CPOX HBD GLRX5 FOXO4
XPO7 RAP1GAP TRIM58 HECTD4 MED14P1 AQP1 SLC6A8 NUDT4 CT47B1 SOFU1 BCL2L1 SLC22A23 TMOD1 MAP2K3 RNF123 UBXN6 RP13-347D8.7 CFL1P7 BPIFA4P ATOSB FBXO30 AHSP PPP2R5B RP1-321E8.4 LPIN2
UBAP1 USP12 SOX6 EPOR RP11-372E1.7 GMPR KEL RBM38 RHCE ABCB6 MKRN1 RHAG ALAD MXI1 ERFE FOXO3 SELENBP1 UBE2H FBXO7 HMBS SNCA GYPB ANKRD9 HBB HBA1
MICAL2 TUBB2A MLH3 TSPO2 SLC36A1 XK TSPAN5 TMBIM1 ADIPOR1 TRBV20OR9-2 MRGPRE CTC-756D1.1 CHST2 RIOK3 TOP1 NCEH1 RNF10 HBA2 BNIP3L ERMAP STK11 TP53INP1 TENT5C BLVRB TBC1D22B
R3HDM4 SIAH2 ARHGEF37 DNAJA4 RAB6B SRXN1 KIF26A KAT2B SLFN14 GUK1 BSG GCLC DNAJB2 MOB1B FAM117A DCAF12 IGHV3-22 RILP ATPAF1 SMTNL1 RP11-927P21.11 STOM TCP11L2 MKNK2 ELMO3
VN1R42P DHRS13 CCDC71L BBC3 RP11-730A19.9 TFDP1 AGFG1 ABCG2 RNF11 KLF13 BPGM SEC62 OMP SMIM5 FAXDC2 ARHGEF12 TSPAN17 CDC34 SERP2 CR1L FZD5 PIM1 FKBP8 TNXB CDC27
GDF15 BMP2K SERPINH1P1 IFIT1B ADD2 ARHGAP23 GABARAPL1 NFIX MARCHF8 MYL4 ANKRD61 CLK3 MED25 RNF182 Z84721.4 MBOAT2 RUNDC3A VCF1 WFS1 MBNL3 MINPP1 B3GALT2 H1-0 TET3 A4GALT
RAD23A BRPF3 CLCN3 NDUFA5P8 CA1 OPTN PITHD1 HK1 RP11-734C14.2 WDR26 TFRC SDE2 GLS2 TANGO2 AC073850.6 IGFALS HMGB2 SLC14A1 SMCO3 GTPBP1 RP3-465N24.5 FURIN EHBP1L1 UBAC1 KDM7A
TERF2IP MGAT3 MFSD2B LGALS3 EP300 RLF ENTPD4 TNXA PI4K2A ABHD5 SGMS1 FLCN PNP CDKN1B GDE1 BTNL10P PPP3R1 ABCC13 ULK1 SHISA7 ACSL6 MFHAS1 TAL1 ARSFP1 ISCU
DDI2 HAGH ARL4A ESPN MZT1P2 SLC6A19 CA2 YPEL2 NHLRC4 RP11-468E2.6 TMPPE PCGF5 AQP3 PKDCC AFF1 CMAS FGFR1OP2 CPSF1P1 PRDX2 RIPOR3 CHPT1 CD36 TBCEL RP13-228J13.6 TESC
SLC7A5 RPIA CREG1 YBX3 ARG2 TDH SPECC1 PINK1 ZNF14 DYRK3 IST1 RP11-294C11.3 LRP10 CHMP4BP1 SMIM1 RP11-398J16.1 DLGAP5 AGO2 POMGNT2 KRT1 MRGPRG ZNF304 FZR1 NUTM2A MARCHF3
